# BMS-536924

Organism: Homo sapiens
Source: DSigDB
Evidence: Therapeutic Target Database

Inhibitor (14):
AKT1, AKT2, AKT3, CCNE1, CDK2, CYP3A4, ERBB2, IGF1R, KDR, LCK, MAPK1, MET, PDGFRA, PDGFRB
